T cells, Splenocytes
Mus musculus, singleCellBase

Papers: An Agonistic Anti-CD137 Antibody Disrupts Lymphoid Follicle Structure and T-Cell-Dependent Antibody Responses
Tissue: Splenocytes

Markers, PMID 32699843 (1):
- Cd3e (CD3 antigen, epsilon polypeptide)
